# lysosome localization (GO:0032418)

Organism: Mus musculus
Source: miEAA, GO Annotations indirect mature

microRNAs (67):
mmu-let-7b-5p mmu-miR-105 mmu-miR-1187 mmu-miR-1198-5p mmu-miR-124-3p mmu-miR-129-5p mmu-miR-149-5p mmu-miR-150-5p mmu-miR-15a-5p mmu-miR-17-5p mmu-miR-181a-5p mmu-miR-185-5p mmu-miR-1971 mmu-miR-1981-5p mmu-miR-19b-3p mmu-miR-223-3p mmu-miR-24-3p mmu-miR-291a-3p mmu-miR-294-3p mmu-miR-295-3p mmu-miR-297a-5p mmu-miR-297b-5p mmu-miR-297c-5p mmu-miR-302a-3p mmu-miR-302b-3p
mmu-miR-302d-3p mmu-miR-3064-5p mmu-miR-3082-5p mmu-miR-3085-3p mmu-miR-3087-3p mmu-miR-30e-5p mmu-miR-3100-3p mmu-miR-3110-5p mmu-miR-3112-5p mmu-miR-324-3p mmu-miR-329-3p mmu-miR-340-5p mmu-miR-3470b mmu-miR-3473a mmu-miR-34b-5p mmu-miR-362-3p mmu-miR-362-5p mmu-miR-376c-3p mmu-miR-425-5p mmu-miR-466a-5p mmu-miR-466d-5p mmu-miR-466e-5p mmu-miR-466f-3p mmu-miR-466i-3p mmu-miR-466i-5p
mmu-miR-466k mmu-miR-466l-5p mmu-miR-466m-3p mmu-miR-466n-3p mmu-miR-466o-3p mmu-miR-466p-5p mmu-miR-466q mmu-miR-511-3p mmu-miR-5125 mmu-miR-5127 mmu-miR-541-5p mmu-miR-542-3p mmu-miR-706 mmu-miR-758-3p mmu-miR-7b-5p mmu-miR-882 mmu-miR-9-5p
